Organism: Homo sapiens
Source: miEAA, GO Annotations indirect mature

microRNAs (55):
- hsa-miR-16-5p
- hsa-miR-3934-5p
- hsa-miR-1286
- hsa-miR-4756-5p
- hsa-miR-6833-3p
- hsa-miR-1827
- hsa-miR-335-5p
- hsa-miR-6808-5p
- hsa-miR-296-5p
- hsa-miR-7110-3p
- hsa-miR-4768-5p
- hsa-miR-1303
- hsa-miR-6845-3p
- hsa-miR-6893-5p
- hsa-miR-4999-3p
- hsa-miR-6809-3p
- hsa-miR-650
- hsa-miR-4743-3p
- hsa-miR-3191-5p
- hsa-miR-548au-3p
- hsa-miR-6854-3p
- hsa-miR-877-5p
- hsa-miR-214-3p
- hsa-miR-4739
- hsa-miR-3125
- hsa-let-7b-5p
- hsa-miR-4778-5p
- hsa-miR-1324
- hsa-miR-412-3p
- hsa-miR-5004-5p
- hsa-miR-3916
- hsa-miR-4441
- hsa-miR-423-3p
- hsa-miR-936
- hsa-miR-942-5p
- hsa-miR-142-3p
- hsa-miR-8485
- hsa-miR-4270
- hsa-miR-940
- hsa-miR-6740-3p
- hsa-miR-6859-5p
- hsa-miR-6873-3p
- hsa-miR-4716-5p
- hsa-miR-6754-5p
- hsa-miR-7845-5p
- hsa-miR-877-3p
- hsa-miR-1321
- hsa-miR-3612
- hsa-miR-764
- hsa-miR-6754-3p
- hsa-miR-6728-3p
- hsa-miR-125a-3p
- hsa-miR-6837-3p
- hsa-miR-6817-3p
- hsa-miR-3664-5p

microRNA set: phagocytic vesicle lumen (GO:0097013)
